ETS1
Homo sapiens, Harmonizome dataset JASPAR Predicted Human Transcription Factor Targets 2025

v-ets avian erythroblastosis virus E26 oncogene homolog 1. This gene encodes a member of the ETS family of transcription factors, which are defined by the presence of a conserved ETS DNA-binding domain that recognizes the core consensus DNA sequence GGAA/T in target genes. These proteins function either as transcriptional activators or repressors of numerous genes, and are involved in stem cell development, cell senescence and death, and tumorigenesis. Alternatively spliced transcript variants encoding different isoforms have been described for this gene.[provided by RefSeq, Jul 2011] (NCBI Entrez Gene Database, 2113)

Link: https://ncbi.nlm.nih.gov/gene/2113
Set type: transcription factor
Association: target gene-transcription factor associations predicted using known transcription factor binding site motifs
Measurement: association by computational motif search

Genes (1628):
H4C15, ISY1-RAB43, SLC39A13-AS1, H3C7, PPAN-P2RY11, MRPS34, ZNF101, TOMM6, ZNF646, ZNF668, FRS3, TXN2, CDC27, ISG20L2, CNBD2, SND1, UTP3, TRAPPC14, NDUFA2, SLC38A1, HPS5, PRDX5, LINC02762, PRRG2, ZFP3,
STK36, ANKRD37, ZNF557, MBD3L3, ZNF384, MYBL1, VAMP7, TTF1, SPATA17, MORN1, TMEM258, FEN1, PHB2, EMG1, FKBP15, DCTN5, PALB2, SOCS4, SH3BGRL, DDX53, PSD4, H2BC4, ZKSCAN2, POLR1D, ACSL4,
FAM110A, CT45A8, APPL2, PDAP1, TRMT112, XRCC4, TMEM167A, EXOSC4, FAM32A, RSL24D1, ARPC4-TTLL3, GOSR2, RNF25, ANKRD42, SPNS1, COX10, ZNF564, SPATA2, SMIM26, IPPK, LPXN, RPS20, SLC35H1, ZFP91, MECP2,
BORCS8, EIF1AD, FTHL17, OXLD1, CCDC137, CHCHD2, PHLDB3, CDK17, SLC31A1, UNC45A, SOWAHC, SEPTIN10, LMNB2, TMEM230, FADS2, MARK2, RPL29, ZNF514, DPM1, MOCS3, SNX14, TMEM69, CYB561A3, MRPL30, POLR1B,
BNIP2, MRPL20, HTRA2, SKAP1, ELOF1, ADAT1, TRIP10, RMP64, PRR20E, ITGA7, PCDHA4, CD2BP2, ATP2B4, PMPCA, ENTR1, APPBP2, SEC22B, LCA5L, CDK13, PROC, MED12, NLRP3, MED14, NIFK, SLC20A2,
EIF5B, LIN7C, SNRPA, MOGAT2, IL37, PITRM1, FAAP100, SH3BP5L, MRPL17, VPS72, LDLR, CAMTA1, ZC3H4, BIN3, SARS2, PCDH12, ZP2, AP3M1, AK1, USH1C, IRF6, SART3, WDR5B, VCP, VTI1A,
CT45A10, OSBPL6, TGOLN2, AKAP17A, PPIL3, DDOST, MINDY3, GRPEL2, MPZL3, PRKAB1, MUL1, ERBB2, MTRF1L, SF3A3, MDH2, UMAD1, RTF2, DMAP1, HSPBP1, FKBP2, PRR3, UQCC4, DHPS, TAF1C, EAF1,
TADA3, BUD31, PLCXD1, MPLKIP, ALG10B, COX5B, CCDC122, SRRM2, SFSWAP, PSME2, WDR24, FKBP1A, UGGT1, ITGB1BP1, KRABD2, FBXO38, MEF2B, BORCS8-MEF2B, PARS2, GTF2H2, TAF1A, SENP1, HSPA4, SNRPA1, NSUN6,
ARL5B, PSEN1, ODAD3, ADPRS, AZIN2, OSR2, MKRN3, PCED1A, MRPS18C, AKAP9, CFAP73, FMR1NB, ACTA2, GEMIN8, MRPL54, H2AC11, GFM1, DHX38, SDHAF2, E2F4, PPIP5K2, GIN1, PIK3C3, PCBP4, PIGF,
WDR1, PEX2, CEP95, CA13, RBIS, ANGPTL6, TEX22, HCAR3, FAM221A, DLL1, VIPAS39, EIF2S2, RBM17, DDHD1, METTL25B, SLC25A21, TPD52L2, TEX10, SLC26A11, PEF1, SLC1A4, GABPB1, BLZF1, CST11, NCBP1,
DYNLRB2, NBPF10, AUP1, DNAJC19, FAM163A, TRAF7, SMIM15, CCDC18, GPX1, CAPZA1, CPEB1, PPP4C, PLD3, DDX49, EOLA2, ZMPSTE24, PRR14, ZNF528, ARHGAP4, LYSMD1, SLC48A1, PSMD13, SIRT3, MSH3, DHFR,
SMURF2, AURKAIP1, BZW2, MAP3K13, BORA, MZT1, FAM76A, GATAD1, PRKD3, ZNF334, OGFOD1, PSMD7, TPGS1, TTF2, C2CD4A, FAM149B1, STK31, MON2, ZNF124, FBXO24, STEAP4, SMUG1, MLLT1, OR5V1, ADAP2,
TEFM, SERPINA9, RCOR2, PUS7L, INTS4, ACTR1B, ZNF865, CRYGB, RIC3, NQO1, CNOT10, H1-6, ADIPOR1, GSTA4, PLEKHG2, YKT6, ANKRD44, AKT2, NPRL2, CYB561D2, ATMIN, PCDHGA4, PPIB, CBX8, DCAF12,
ZNF669, REXO4, NTAN1, BMPR2, MINDY4B, UVRAG, BRD9, TRIP13, CCDC32, SLC26A5, EMC7, PGBD4, CSNK1G2, USF1, GTF3C5, RPS19BP1, WDR90, FANCL, PANK3, PTCHD3, PNPT1, ZMAT3, PLEKHG7, APEX2, HDDC2,
MYH7B, PRNP, DIS3, POLG2, ZC3H18, PLIN4, ACTR2, GOLGA3, SLC39A3, TMEM116, YTHDF3, ZFYVE27, IL27, RAPGEF5, KRT3, TIMM10, MTMR9, NOL6, CSNK2A2, ENO3, PMEPA1, MOCOS, ADCY5, RNF139, MSX1,
WDR83, CCZ1B, SLC35E1, VCF2, ASF1B, DPEP2, CPAMD8, ADAMTS7, TUG1, CD109, FANCM, ARPIN-AP3S2, TUT1, BBIP1, GTPBP8, VGLL2, MCC, RASA3, OAZ1, JSRP1, EIF3K, MAP4K1, PDE8A, NPAS3, POC1A,
ATP13A4, ZNF341, CDKN2AIP, MBTD1, HCAR2, TMEM35B, UHRF2, CSE1L, UTP18, SLC24A1, INTS14, ZNF148, ZNF212, SEZ6L, COQ4, TRUB2, SSU72, EEF2K, GABBR1, DGUOK, SLC16A9, SDR39U1, CCNA1, VCPIP1, ALDH9A1,
IRAK1BP1, REPS1, MYO10, NICN1, ZNF284, ALG3, EEF1AKMT4-ECE2, EEF1AKMT4, SHMT1, RPS12, WASHC3, ENG, WDHD1, BORCS5, RGS7, SETD2, FBXO33, FBXO21, TCP11L2, ING1, SH2D2A, FOXL2NB, FOXL2, ASPHD2, CCDC125,
WBP1L, LPL, KRABD1, RDH10, HPS3, CAMK2B, ETS2, BCCIP, ZIC1, ARL15, NOP16, TCIM, SLPI, ATP5PF, R3HDM4, HPGDS, CALHM1, PEDS1, PDCD7, TAS1R1, ESYT2, EMC8, AREG, NT5E, SCGB1A1,
RMC1, FTCD, DAAM1, PTP4A2, DHRS3, FIBCD1, ADGRF3, MEMO1, CNPY2, RPRD1A, TMEM107, ANG, PHF7, SMIM29, TNN, LAPTM4A, GTF2H1, SLC25A40, TOR1AIP2, CDK5, CENPF, PTGR3, ABCB6, SEPTIN5, DNAJC17,
CRLF2, GRAMD1A, SLC35B3, IL2RA, POTEB3, PMF1-BGLAP, KIR3DL1, OSTC, TUT4, PCDH10, NCK2, NOTCH2NLB, KRTAP5-11, ZFTRAF1, NAIP, CT45A7, SLC49A3, RANBP3, HPX, JPH3, TSC22D2, LRIG3, GNRH2, NDUFV2, CCDC14,
PTPN3, PALM2AKAP2, LRRC73, SDR42E2, FCMR, IL7, CD99, LGALS12, USP4, P2RY8, BRMS1L, LDHD, ZNF547, TAF1L, THAP10, SENP7, VPS52, RPS18, OGFOD2, COG3, DEPDC1B, PYCR2, PPP1R15B, UFD1, ZNF12,
IL5, CFAP298, CFAP298-TCP10L, SLC25A32, EDRF1, H2BC12, UBL4A, TM9SF3, TAF1D, MED17, PAFAH1B2, CZIB, ZBED8L, TMEM161B, NIF3L1, TNPO3, UBXN2B, EXOC5, NXT2, ARIH2, SUPT20HL2, KLRG1, MRPL40, ZNF596, BOD1L1,
DHX34, COX17, DMTF1, ARID2, EIF3J, DAXX, LIPT2-AS1, TFB1M, EIF2A, GZF1, NSUN5, SNF8, SDF2, AP1S2, SSR2, KCNG4, TASP1, ZNF653, TMEM186, PPP4R4, ZFP69B, COA6, ATXN2, UQCRQ, GDF9,
RPS14, INO80B, RPS4Y1, MTG2, PNPLA4, CLCN6, MTHFR, CYB561, TEX13C, HELQ, MB21D2, LUC7L2, ASB6, ERMARD, DYNLT2, OSGEPL1, TIMM23, SNAPC5, TRIM16, UBAC1, NHLRC1, CARS1, TRAPPC10, SEC24C, SLC33A2,
SUPT7L, HOMER2, RAMAC, COPS3, RPL30, CYB5R4, FBP1, MRPS23, URM1, MFAP1, KTI12, ATP5PD, ZNF414, SLC34A1, DDX27, MORN3, TMEM38A, ATP7A, PGK1, PSME3, LEMD2, ACAA1, CFAP61, NAA60, AP3S1,
ATG12, PXMP2, KLF18, CPT2, COPS7A, KIF5C, ZSCAN10, TMED3, ATP5ME, EIF4ENIF1, SLFN12, CHPF, TFIP11, NMBR, VTA1, ZNF518A, DDX56, TMEM11, SNRPD3, GUCD1, AVL9, ZNF579, DRAM2, GCC2, PRELID1,
RAB24, SNX7, RNF103-CHMP3, ZNF132, MRPL13, MTBP, NFS1, ROMO1, BLOC1S4, CKS1B, CPSF7, PLXNB1, FOXRED1, SRPRA, NOC3L, ZNF581, ZNF580, RPL37, CENATAC, FAM228B, SF3B6, TREML2, IMMT, UNC50, COA5,
GPATCH2, TRNT1, IL5RA, TBC1D15, MRPL24, POC1B-GALNT4, ZNF768, WDR45B, CPTP, INTS11, COMMD8, CASP12, CELA2B, PLAA, RPL13A, HORMAD1, SNRPG, HOXB7, NOP53, RBM28, GTF2IRD2B, IMPA1, TRIM21, ACIN1, SCFD2,
PTER, NAA10, LRP10, RPP21, HIPK1, HERC2, TCEANC, ZDHHC4, TBP, KBTBD8, CD207, RBL1, PCYT1A, TRIM4, CGN, DTD1, HARS1, CYP4V2, ULK4, KAT7, PDCD11, ATP5MK, TOE1, TPM4, TATDN1,
ACOT13, TDP2, NGDN, MAGEB6, SPATA1, CD248, SAXO1, RRAGA, TOPBP1, ARHGEF12, SCRN3, CIRSR, ZNF417, FAF1, BUD13, CSNK1G1, SLC12A2, GOLPH3, HSPB8, ZCCHC9, DENND4B, NUDT21, ZNF550, MRGPRG, NTAQ1,
CCPG1, PIERCE2, NECAP2, SYN3, CCDC40, TXNL4B, SLC6A1, PIGO, SNX16, PLA2G10, GTF3C2, TCF23, ATP6V0A2, FLOT2, ST6GALNAC4, ATAD2, FANCI, ZNF462, INTS6, SLC38A10, SH3BP1, PDE10A, PUDP, STIL, ZBTB6,
HIKESHI, KLHL34, VCPKMT, MRPL33, EMC4, GPATCH4, POP5, TM6SF1, RPL22L1, AKT1S1, RAB3GAP2, NAXD, NRL, PCDHGB2, TUBGCP6, ARHGAP11B, ARHGAP11A-SCG5, POLRMT, ARHGAP31, BCL11A, TUT7, KRTAP4-3, ZNF83, FIZ1, GRK5,
ANKHD1, ANXA4, MBD4, PPEF1, LRIF1, CEACAM18, ALG9, OST4, GPBP1L1, KNOP1, IL20RA, ALKBH1, SLIRP, NUP54, YDJC, NR5A1, MORC3, XPO6, CCDC136, MFSD6, PSME4, DRAM1, HS3ST4, PRSS50, YIPF3,
FGF20, HEATR5B, GTPBP2, MAD2L1BP, DDX55, RNASEH2A, PTPN12, AGER, NUDT5, CDC123, FBXW11, FBXO48, APLF, TPT1, NDUFA12, SNW1, BLOC1S1, PDPK1, SMG5, TNRC6C, RLIM, ZNF625, TMED5, LRRC45, KLHL18,
IGBP1, PARK7, LYPD6, PHF23, CDK20, BBLN, PACSIN2, ZC3H7A, EOGT, CPT1B, ERGIC2, IL17RA, VPS16, NUP50, PSMC6, BNC1, SMIM8, TAF2, MAGOHB, MTR, ZNF133, NGRN, SRSF2, RBM19, STX5,
ARMC12, MAPKAP1, SLC75A1, NUP43, MLLT11, CHID1, STIM2, NME7, ETFB, CHEK2, HID1, ENOPH1, RAB43, MIER1, DNAI4, KIF9, RPS6KC1, SMIM44, RRN3, DMWD, ARHGAP30, DNAJC28, KCNMB3, SAXO2, EFL1,
NPPC, TTC1, RFC2, TMED9, CXCL8, TRIO, ERH, OTC, RPGR, RAD52, POGK, H3C13, NOL10, GTF2A2, PEX12, ZNF136, ELOA2, STK39, THOC2, MOSPD3, NEMP2, PDCD6, DLG1, FAM3A, PLA1A,
KRR1, SLC10A3, ESRP2, AHCYL1, PHOSPHO2, KLHL23, CFAP210, MTERF4, RBP1, PIK3CG, C2CD2L, ICE2, NVL, ERLEC1, ELAC2, ZNF724, CCNQ, GCA, TIMM13, CENPT, NSMCE2, WASHC5, TMUB2, RPL11, RAB5A,
EFHB, PTPRE, MRPL23, BBS10, SLC9A8, SULT1A1, KDM5C, ACP7, PGGT1B, ADORA2B, MPHOSPH9, ZGRF1, ROBO3, MCM10, ATP6V0B, PCDH20, ACSS2, MRPL53, FBXL15, MAPK1IP1L, ABHD8, PARP1, POLR2D, CUTA, ATXN3L,
NBDY, ZC2HC1A, CA6, CMAS, REC114, ZFHX2, ASB12, ASPSCR1, ZNF641, JKAMP, L3HYPDH, SLC26A6, SNRPD2, CREB3L4, NCSTN, GJB7, MTMR6, EPGN, GAL3ST1, DYNLT5, GPR108, PDSS1, INCENP, COX7A1, HSD3B1,
FAM24B, TLR1, TLR6, WDR89, RNF7, SEC31A, ANKRD17, R3HCC1L, CSTF2T, ATF6B, KCNA10, VRTN, ABCD4, FAM120AOS, ASAP1, STK4, ZNF99, FOXN2, GPR37, FAM90A10, FAM90A19, WBP4, MAP3K7, ACAD8, ASB1,
ZNF775, SAMD3, TMEM200A, EPHA1, ANKRD35, ZNF335, LRP3, PUS10, TNRC6B, NADSYN1, CCDC97, KDELR2, CABCOCO1, NUP62CL, DNAAF6, NUBP2, SERPINA2, MUSK, TF, RORA, PHLDA1, LRIT2, UBAC2, FEM1C, TBCB,
NCDN, BIRC6, NEDD9, PRPF8, GMFB, EEF1D, AK8, ZNF496, RBM22, ZFAND4, SPAST, PXMP4, MGST2, CCM2, ZNF480, MAN2C1, PEX5L, MRPS33, SPATA24, MLXIPL, ZNF208, SLC1A5, KRT8, PDCD2, ZNF160,
BLM, EXD3, NOXA1, SC5D, MANEA, KRT12, KLF11, ATP5F1E, TAF11L7, PIK3CB, QSER1, AIG1, XPOT, ZNF227, MOAP1, LYSET, VPS4B, ASCL1, REPIN1, ZNF45, RPS6KL1, RPE, MYO9B, HAUS8, CCDC150,
TNFRSF1A, SAMD11, APRT, ADAD1, KRT7, TCTA, ARHGAP9, GRIP2, TMEM175, GAK, NDUFB1, P3H4, METTL24, INSIG1, ICAM3, ZNF562, CHMP2A, DACH2, GCC1, FSBP, MKS1, MORC2, OR2AE1, CLHC1, STARD3NL,
MUS81, PRDX2, CHST2, GAPVD1, RLF, EIF4A1, TRIB1, SRP68, ZNF260, TIGD4, CNRIP1, RRP15, PRP4K, KXD1, ADAMTS17, ANKUB1, DCTN2, DHX33, RETN, SACK1G, RB1, RFPL4B, EPS8L2, LBHD1, SLC25A2,
PRR12, SFTA2, CRAMP1, OBI1, HSD11B2, OSER1, MIDN, TMEM138, RNF123, PHF21B, RAB18, TTR, FABP7, CC2D1B, CYREN, ZNF519, FYCO1, STPG2, TIRAP, OR11H7, CTAG1B, SLC33A1, ZNF610, SAYSD1, RND3,
NXNL2, NXT1, TAF15, CT83, ZNF44, SLC25A18, SH3GLB1, NMI, EHD1, TWF1, PTK2, ETNK1, ARL16, ITGB3BP, ZDHHC6, STAT3, TLE7, FCHSD1, H2AX, CASP4, TAS2R10, TCEAL6, DNAJC5, SLTM, BFSP1,
DSTN, COL22A1, DCP2, NOL4L, PTBP3, GOT2, DAO, FHOD1, CDCA8, AIRIM, SEC14L3, ATP13A1, MOB3B, SAR1A, DUSP19, SEPTIN7, CEACAM21, CARD16, ZNF347, CTDNEP1, NR4A2, EML3, CNOT1, ATP6V1B1, PDE8B,
KRT2, IGHMBP2, MRPL21, ZSCAN30, TONSL, E2F8, EFCAB5, PRICKLE1, TP53INP1, CHPF2, PLA2G12B, ZEB1, HAS3, MFGE8, LRRC75A, SERPINI1, PDCD10, SPAG8, TGFBR1, MARK1, IRAK3, VPS13A, U2AF1, RAB35, NUP88,
POLR1A, AGFG2, SLC16A3, SOX30, GAS2, FANCF, MT1X, MPG, SPINK5, SIRT5, ARHGEF1, ARHGDIB, SZT2, MED8, SRPK3, ZNF419, ORC5, COG5, IZUMO2, PTGR1, FOXP4, SUCLG2, CREB1, CNOT7, NUP188,
YWHAZ, LEPROTL1, IGF2BP2, OR10G6, RAD54L, ZNF544, FAM162B, CCDC30, NUDT13, HAPSTR1, MTMR2, CSP2, CTSG, ARL2, ZNF426, SP4, MINDY4, AVPR1B, EOMES, ABAT, ZNF791, RARS2, ORC3, CARD10, TNFRSF18,
KRT32, MAN2B1, TMEM276, FCN1, GARRE1, DMXL2, DOHH, C1QTNF5, RNF31, SERPING1, SMIM13, CCDC83, RFC4, LONRF1, CDKL5, TMTC2, UQCRB, GOLT1B, RECQL, OR52E2, OTUD5, DDB2, LAMP5, NTNG2, PDGFC,
NEURL1, DGAT2L6, GPIHBP1, MRM1, TMEM222, SLC25A38, CCDC82, JRKL, CDYL, PAX4, ANAPC2, SSNA1, TYW3, KCNH8, ZZEF1, PDPR, PCNP, EDNRB, IL36R, SF3B4, HMMR, NUDCD2, CC2D1A, BRME1, GOLGA2,
TSPAN10, DNAL1, TNFRSF10D, SIPA1L3, RGL4, KRT5, SMIM33, UCK1, CLDN34, SPATA3, SERINC3, CCNE1, HIGD2A, TMEM121, RDM1, AKAP8, ZRANB2, CBX2, STAU1, MRPL39, TTC33, OTOS, CFAP20, BORCS6, YAP1,
SQSTM1, PLEKHD1, CHD9, WT1, HADHA, WEE1, IFT54, FMO3, THBD, DRGX, NDUFA9, AKAP3, TSLIG1, RBBP4, NUP107, DCLRE1B, TMEM128, TRERF1, ADO, RCOR1, RCL1, PCDHA12, UFM1, PARPBP, NUP37,
SDHAF3, CDH4, PITPNM2, GPBAR1, SH3RF1, CCNL2, SHOX2, ASXL1, PTK2B, COMMD3-BMI1, FZD5, CRYGS, ODAD1, TPPP2, IWS1, ANO10, GRIK5, PIGS, FUCA1, STXBP3, ZNF654, CXCL16, RABL3, SPATA6, HEATR1,
TUBG1, GPR152, CABP4, TBC1D22A, STAG2, VHLL, RDH5, CSF3R, LZTR1, ZNF467, ENAH, CAPN13, NUDT19, FXR2, RFPL3, UROS, TPCN2, RNF168, BARD1, PCP4L1, HSPBAP1, MAGEL2, ATP11B, KIR2DS4, YARS2,
TMEM131, RPL36AL, GLRA3, ADAM29, ARMCX2, FBXL7, RAB5C, RSPH1, CNOT4, F2RL3, SLC13A1, FBXO44, PLEKHG6, TACR2, PPIL1, DLC1, AK5, MCPH1, GNB5, RPUSD3, LRRC53, IKBKE, AZGP1, ARPP19, SRSF4,
PSMB4, VWA2, NHSL1, SYNPO2, FBXL17, NUDT3, MTRFR, ZWILCH, SRSF5, MMAB, MOSPD1, ADAT3, SCAMP4, ZNF816-ZNF321P, ZNF816, SNX18, KMT2D, FNBP1L, DOK3, RAB6A, FIP1L1, TPTE2, PIH1D2, ARF4, SNAP23,
ZNF106, SIPA1L2, ZNF169, CES2, CIAO2B, RNF113A, RAET1E, UBA6, ZNF644, MTNAP1, RAB32, RALGDS, DEDD, GSK3B, HOXC10, SRF, RNF2, ZNF14, ACADM, ENTREP1, LRP2, DEPDC7, C1QBP, ANKRD53, CTDSP1,
CLOCK, FBXW2, PAWR, RAB29, PTGES, AKT3, ACAD10, C6orf89, GBP4, NUP58, TBCK, TMPRSS13, C1QTNF8, PTN, REXO2, SDE2, GLYAT, IARS2, OCIAD2, MPZ, CRY1, ZFPM2, HECTD1, SPPL2A, QKI,
RNASE4, LIF, TGFA, TMED7-TICAM2, GM2A, TRIM44, IFT46, ZNG1B, SEMA6D, KCNA3, DYNC2I2, MICU1, MORF4L2, DBF4, TBXT, TEX13B, PPP1R12C, GDE1, OR10W1, NAV1, OLIG3, ZACN, NECTIN3, SNAI3, VPS54,
HPCAL1, RIMKLA, PEPD, MALL, STX17, PPP1CB, PAM16, DUS2, S100A8, LCMT2, FAM47E-STBD1, TMEM253, FAM53C, TGFBRAP1, MITD1, CCL23, PCP4, RASA2, PYGO2, KRTAP13-4, ZBED3, ADSL, MAP1LC3B2, CTCFL, GNS,
TBC1D30, EFHC1, PAQR8
